Organism: Homo sapiens
Source: Enrichr library Pfam InterPro Domains
Set type: genes whose proteins contain a domain or belong to a family
Resource: ftp://ftp.ebi.ac.uk/pub/databases/interpro/

Genes (23):
- AHR (aryl hydrocarbon receptor)
- ARNT (aryl hydrocarbon receptor nuclear translocator)
- ARNT2 (aryl hydrocarbon receptor nuclear translocator 2)
- BMAL1 (basic helix-loop-helix ARNT like 1)
- BMAL2 (basic helix-loop-helix ARNT like 2)
- CLOCK (clock circadian regulator)
- EPAS1 (endothelial PAS domain protein 1)
- HIF1A (hypoxia inducible factor 1 subunit alpha)
- HIF3A (hypoxia inducible factor 3 subunit alpha)
- IPR013655
- KCNH1 (potassium voltage-gated channel subfamily H member 1)
- KCNH3 (potassium voltage-gated channel subfamily H member 3)
- KCNH4 (potassium voltage-gated channel subfamily H member 4)
- KCNH8 (potassium voltage-gated channel subfamily H member 8)
- NPAS1 (neuronal PAS domain protein 1)
- NPAS2 (neuronal PAS domain protein 2)
- NPAS3 (neuronal PAS domain protein 3)
- NPAS4 (neuronal PAS domain protein 4)
- PER1 (period circadian regulator 1)
- PER2 (period circadian regulator 2)
- PER3 (period circadian regulator 3)
- SIM1 (SIM bHLH transcription factor 1)
- SIM2 (SIM bHLH transcription factor 2)

Set: PAS 3
